Disease: bronchiolo-alveolar adenocarcinoma
Species: Rattus norvegicus
Database: Rat Genome Database disease ontology annotations
Description: A lung adenocarcinoma characterized by a predominantly lepidic pattern and 5 mm or less invasion in greatest dimension.
Identifier: DOID:4926
Synonyms: alveolar adenocarcinoma; alveolar adenocarcinomas; alveolar carcinoma; alveolar carcinomas; Alveolar Cell Carcinoma; bronchioalveolar carcinoma
Parent terms: is a lung adenocarcinoma
Evidence codes: IMP mutant phenotype; ISO sequence orthology

Genes annotated directly (13):
- Mir130a (microRNA 130a): ISO from CTD PMID:25926378
- Mir144 (microRNA 144): ISO from CTD PMID:25926378
- Dnmt1 (DNA methyltransferase 1): disease progression, ISO PMID:19484794
- Alx4 (ALX homeobox 4): ameliorates, ISO PMID:24037716
- Mir19a (microRNA 19a): ISO from CTD PMID:25926378
- Mir345 (microRNA 345): ISO from CTD PMID:25926378
- Gstp1 (glutathione S-transferase pi 1): ISO PMID:19484794
- Egfr (epidermal growth factor receptor): IMP PMID:26059825; ISO PMID:15737014; ISO PMID:21419590
- Ccnd1 (cyclin D1): ISO PMID:14674039
- Kras (KRAS proto-oncogene, GTPase): IMP PMID:26059825
- Tp53 (tumor protein p53): IMP PMID:26059825
- Mir497 (microRNA 497): ISO from CTD PMID:25926378
- Egr1 (early growth response 1): ISO PMID:11948124
